# Intestinal Pseudo-Obstruction

Organism: Homo sapiens
Source: Harmonizome dataset DisGeNET Gene-Disease Associations
Set type: disease
Association: gene-disease associations curated from genetic association studies
Measurement: genetic association by data aggregation from genome-wide association and other genetic association studies

Genes (31):
- CRYGD (crystallin gamma D)
- CEACAM1 (CEA cell adhesion molecule 1)
- KRAS (KRas proto-oncogene, GTPase)
- L1CAM (L1 cell adhesion molecule)
- IDS (iduronate 2-sulfatase)
- FLNA (filamin A)
- ACTG2 (actin gamma 2, smooth muscle)
- SMAD4 (SMAD family member 4)
- KITLG (KIT ligand)
- PALLD (palladin, cytoskeletal associated protein)
- CCL11 (C-C motif chemokine ligand 11)
- RET (ret proto-oncogene)
- HGF (hepatocyte growth factor)
- PHOX2B (paired like homeobox 2B)
- CCR3 (C-C motif chemokine receptor 3)
- PALB2 (partner and localizer of BRCA2)
- FAS (Fas cell surface death receptor)
- BRCA2 (BRCA2 DNA repair associated)
- CDKN2A (cyclin dependent kinase inhibitor 2A)
- NUP35 (nucleoporin 35)
- TWNK (twinkle mtDNA helicase)
- SDHD (succinate dehydrogenase complex subunit D)
- BRCA1 (BRCA1 DNA repair associated)
- PTEN (phosphatase and tensin homolog)
- GDNF (glial cell derived neurotrophic factor)
- CLMP (CXADR like cell adhesion molecule)
- TP53 (tumor protein p53)
- POLG (DNA polymerase gamma, catalytic subunit)
- TLX2 (T cell leukemia homeobox 2)
- BGLAP (bone gamma-carboxyglutamate protein)
- RAD21 (RAD21 cohesin complex component)

Link: https://www.disgenet.org/browser/0/1/0/C0021847
